Disease: Monoclonal Gammopathy of Undetermined Significance
Species: Homo sapiens
Database: DisGeNET, all sources
UMLS: C0026470
Class: Neoplastic Process

Score 0.1 to 0.3 (8):
- TNFRSF13B (TNF receptor superfamily member 13B)
- HLA-B (major histocompatibility complex, class I, B)
- SDC1 (syndecan 1)
- DNAH11 (dynein axonemal heavy chain 11)
- TOM1 (target of myb1 membrane trafficking protein)
- ELL2 (elongation factor for RNA polymerase II 2)
- ULK4 (unc-51 like kinase 4)
- USP8P1 (USP8 pseudogene 1)

Score below 0.1, mostly text-mined (219):
IL1B, MAG, IGH, NCAM1, CDKN2A, HGF, MYD88, MYOM2, CD19, CDKN2B, IL6, STOML2, IL1A, MYC, PTPRC, TNF, TP53, VEGFA, CXCR4, ALB, CCND1, MS4A1, CD38, CKS1B, CTNNB1,
FGF2, HAS1, NRAS, PTPN6, TTR, SOCS1, ADIPOQ, RASSF1, FOXP3, KRT20, MALAT1, H3P10, ACTB, PARP1, AKT1, AKT2, ALK, BCL2, BCL2L1, BNIP3, SERPING1, CANX, RUNX2, CCND3, CD27,
CD34, CD40, CD47, CDH1, CDH2, CDKN1A, CDKN2C, CDKN3, RCBTB2, CCR4, CCR7, COX8A, CR2, CSNK1A1, CTLA4, CYLD, DAP, DAPK1, DCC, DKC1, EGFR, EPO, EPOR, ESR1, FAP,
FCGR3A, FGFR3, FLT3, FRA16D, MTOR, FUT4, GLI1, GNA12, CXCR3, GPT, GRN, GSTP1, CFH, HRAS, HSPA5, IGSF3, IFNA2, IGF1, IGF2, IGFBP2, CCN1, IGHG3, IGL, IL6R, IL6ST,
CXCL8, IL10, ITGAX, JAG2, JAK2, KIT, KRAS, LCK, LIG3, LPL, LTA, LY9, DNAJB9, MET, MGMT, MLH1, MME, MMP2, MRE11, NBN, NEDD8, GNE, PNP, NPC1, ENPP1,
PFDN5, PTCH1, PVR, RALA, RPA1, CCL20, CX3CL1, SFRP1, SFRP5, SSX1, SSX2, SSX5, SSX4, STAT3, AURKA, SYK, TRBV20OR9-2, TERF1, TERF2, TGFBI, TIMP3, TP73, VWF, NSD2, XPO1,
CDR3, NR0B2, OFD1, CASK, TNFSF11, TNKS, TNFSF13, MSC, KL, TBPL1, RAD50, LRPPRC, SEMA3A, GPNMB, ANP32B, COLEC10, TNFSF13B, PNMA2, NES, LILRB1, SMR3B, PRSS21, ADAMTS13, PTP4A3, PADI2,
KLRK1, DKK1, KDM1A, PLXNB2, POT1, SETBP1, FOXP1, IGHV3OR16-7, IGHV3-69-1, CD274, SOST, EVL, WWOX, EGLN1, NLRP2, SLC12A9, GFOD3P, AICDA, PREX1, IL21, IGAN1, FOXP2, EGLN3, SLCO6A1, CLEC12A,
ALKBH3, RICTOR, GSTK1, MIRLET7E, MIR203A, MIR21, MIR214, MIR27B, MIR34A, MIR340, MIR342, SSX2B, MIR744, CD24, MIR1246, KLRC4-KLRK1, PCAT1, LOC102723407, LOC102724971
